Set: rbfox3
Species: Homo sapiens
Database: Harmonizome dataset GeneRIF Biological Term Annotations
Set type: biological term
Association: gene-biological term associations from literature-supported statements describing functions of genes
Measurement: association by literature curation

Genes (11):
COL8A1, DCAF4L2, FILIP1L, FOXE1, GADD45G, NTN1, PAX7, RBFOX1, RBFOX2, RBFOX3, THADA
